Organism: Homo sapiens
Source: Enrichr library TISSUES Experimental 2025
Set type: genes or proteins expressed in a tissue or cell type
Resource: https://tissues.jensenlab.org/Search

Genes (1005):
KIAA1549, SNRNP35, AMER2, LRRC52, ATP6V1G2, HLA-G, KLF3, HLA-DPA1, RTL4, TMEM14C, TRIM71, CNTNAP3, SIK2, MCEMP1, KRT37, ZNF138, GTPBP3, BAG3, FAM53A, IGSF9B, CRIM1, UQCRFS1, SLC35A4, TDO2, BMS1,
ATP2A2, ZHX1, GPX3, PREB, TMOD3, DDI2, RPL13A, SPTAN1, RPLP0, HLA-A, AGTRAP, ENTPD8, CD320, SLC33A2, STBD1, BTBD10, CSRNP3, DDN, MAMSTR, MRPL46, FTL, B4GALNT2, SLC10A2, CSTF2T, KDM1A,
LPGAT1, AMOTL1, OR2D3, HSPD1, ESPNL, SVIP, TMEM256, SOX18, LMOD1, BHLHE41, RPL12, STARD4, COX5B, PARD6B, C1QB, KLF6, NR4A1, MAP4, ENDOD1, STARD6, OTOP1, KLK10, LRRC72, KLHL41, EIF3L,
FILIP1L, VIPR1, ACAD9, CHRM1, MT2A, MAGED2, PIF1, MRPL36, B3GNT6, TMEM108, IL6R, RAB5IF, OSMR, BNIPL, TMEM121B, EEF1B2, DEPDC1B, NPAT, TBX1, KCNH7, CARD9, FAU, GEMIN7, SPATA17, ZNF33A,
SMOC2, UTP15, SLC29A4, HERC6, DNM2, S100A1, PCBP3, RPL31, SMPDL3B, DDX39B, FAM220A, MYO1A, RPL30, BMPR1A, HSP90AA1, UGT3A2, SPDYE1, TMA7, FFAR4, SCN1B, TMEM167A, RPS18, PGM3, C2CD4B, OVCH1,
LIMCH1, NKPD1, CHRNA10, DEFB121, DYNC1LI2, CREG1, CPXCR1, DHCR24, DSN1, TRIM67, CNOT11, SYPL2, KIFC1, CALHM3, RORC, ABI3BP, PRRX1, CCDC159, TIPARP, POLR2L, LMO7, CUX2, HAPLN3, COXFA4, ZNF837,
PITX3, TSACC, RBMX, NUP160, CATSPERG, ACADVL, TLCD2, TAS2R42, TRABD, RPS11, SSMEM1, TEAD2, MRPL43, DDX50, RPL19, APOH, RPS13, ULBP2, PIGF, HINT1, TM4SF5, TMC2, HRC, NLRC4, LOXHD1,
DYRK1B, GPAA1, POPDC2, NPEPPS, CKAP5, TCEAL8, NHERF4, KIAA0319, FN1, CCDC172, RAD9B, NXPE3, AMOT, IGFBP2, POGLUT2, H1-2, ART3, FAM185A, GBX2, PLD4, SPTBN1, PCOLCE, H1-3, RPL22L1, DCAF15,
LOC102724560, RGS19, KIF14, SCAF8, PRC1, RPL9, BOD1, DLX3, DDX23, ZNF429, FBXO38, REG1B, LGALSL, LRRC19, ZNF215, ZBTB47, NLRP14, COX6A2, EML6, CWF19L2, CPE, TSPAN7, HINT2, SLC36A3, IL5RA,
ZNF100, SLC52A1, SKOR1, IGF2R, KLF4, TSC22D1, SELENOW, ATP5MK, ST6GALNAC6, SLC25A4, TRIM46, CCDC66, TAX1BP3, ZFP91, BORA, NR1D2, TPRA1, ACTR2, PITPNB, TRIM63, MEAK7, CLASP2, FASTKD5, ITPKC, OSBPL6,
DIRAS2, SGSM1, PCMTD1, B4GALT2, DUSP3, CDON, WNT3A, IRAK1BP1, KRTCAP2, EME1, GSE1, CASP7, AKAIN1, ERMAP, EMC2, ABCD1, MBD3L1, CEBPD, ANGPTL2, ADAMDEC1, KCTD15, PRSS53, RPL34, TMEM61, ENO4,
IL27, HIGD2A, POFUT4, MCF2L2, RTP2, HSPA1A, RPP14, IQSEC3, RPL37A, ZSCAN23, PCSK1N, DCTN1, MYL1, RAX2, ECRG4, NNT, RPS19, RASL11A, KRTAP2-2, NDUFB10, ADTRP, COLQ, ASH1L, HYAL4, C1QBP,
NDUFA3, RNF113B, ZNF808, HLA-DRA, PLEKHD1, TRA2A, FYTTD1, RBFOX1, GLI2, DPPA2, FGF6, MTPN, FABP4, YPEL5, AFF2, VEGFB, TNNC2, ALMS1, POMZP3, AP2A1, RC3H2, PABPC1, CIMIP4, H3C13, LYVE1,
TLX3, CAPN2, CFAP157, GPR31, ACTL6A, SRP14, APBA1, TIMM8A, ADAM10, CIMIP2C, ABCF1, ACOT11, SAMD7, TEAD1, EXTL1, DYNLL2, RNASEK, H3-4, LCE3D, CCDC9B, RPLP1, GPR141, TFG, CD163, CMTM1,
MRPL58, KIF25, KBTBD11, DDX10, TEAD4, CFAP126, SP7, ABCG4, CNNM3, SPAM1, EIF4G3, IFIT3, PCBD1, TMEM11, FAM124A, ATXN2, ZNF484, MYH1, USP29, SERPINA1, NMBR, STMN1, CAMK1D, STPG3, YIF1A,
ACBD3, DRICH1, RAMP2, ROMO1, DNASE1L3, EMC1, ABCD2, SLC9B2, GPSM1, FAXC, CFL2, BCLAF3, RACK1, DLGAP2, ICA1, SNURF, HOXD9, NUFIP2, TBC1D21, TNIP3, MTMR10, RPL35A, EMC9, CUTC, CCNK,
PPP1R1A, SYNPO2, GLYAT, NTMT1, PHTF2, CCDC27, CACNA2D4, GJB6, GPS2, PECR, ST3GAL3, NDUFS5, HNRNPH2, ALG1, TNNT1, SYT6, MYPN, MRPL34, NOL8, ZBTB38, FABP1, SRRM2, SLN, TP53AIP1, MAFA,
SOX1, FOXC2, KDM3B, CALM2, ABRA, NDUFS2, MYOZ1, TMEM167B, OR56B4, DBN1, SPATA46, DES, GCC2, PDE7A, SPARCL1, ANKRD13D, ARL4C, TRAP1, PLVAP, ZNF668, EGLN1, NCALD, RBM24, SATB1, FAAP24,
GAL3ST4, FAM228B, RAD51C, NUP98, TOMM20L, CIP2A, CNPY1, ZNF431, FGF17, PPP1R2, HDGFL2, MRPL21, ADGRG6, TSC22D3, PNRC2, B2M, RPS24, CBX1, WFDC10A, LIX1L, SSPN, GATA4, ASB11, RSBN1L, AP3B2,
MYH8, GPRC5B, EMP3, ADIRF, DHRS9, CDT1, CASP5, H2AC12, RPL35, SSU72, RAD51B, TACR3, MGST3, PSMG4, SEC23A, HLA-B, HSPB3, SV2B, SYCE1, ETHE1, CDC6, EEF1AKMT3, FFAR2, SACK1E, STS,
COX7A1, RNF34, PLEKHA7, AGBL2, SEMA5A, ARGFX, NAA30, RPL26, CDC40, FGA, CARNS1, HNF4G, IGFN1, HOMER3, NDUFAB1, ZNF141, KRTAP20-3, ATP5F1E, FASTKD3, MAGED1, TRDN, NPM1, ADHFE1, ARHGDIG, RPL29,
ZNF396, CHRNB1, ZNF707, ARID4B, BDNF, RPLP2, VIM, DUSP9, FABP12, ILF2, FUS, NFIX, SPATA33, DLK1, PADI3, CAVIN4, CPED1, LGSN, MGAT4C, CALML6, NEK9, MLXIP, TCF15, ZNF880, OR4K15,
STK38L, ADSS1, VCF2, TVP23A, OR6F1, TMEM151A, KMT2C, SMAD4, OAZ1, UQCR10, MYBPC1, CSNK1A1L, MFAP5, CCDC183, UBALD2, PSKH2, TCERG1, MICAL3, TRIB1, MYL2, KDM3A, SSTR3, SNAI1, NOXO1, SLC25A25,
COX6C, PIM3, MYLK2, RPS9, CXXC4, NLRP12, PAGE1, GABARAP, NUP214, ANKMY2, EDA, EIF2S3, ADAD1, MT1X, THSD7B, HTR1D, RAB43, MARCHF10, BAAT, AMTN, MYOT, ISCA1, FBXO27, AKAP1, AK3,
TRPC1, HSD17B8, CES5A, DNAJC13, CACNA2D1, MPV17L, PARVB, THRAP3, FAM133A, RPL6, CDKN1C, PDLIM3, KCNJ6, PNLIPRP3, BUB1, HAL, CLPTM1, KHDC3L, UACA, PARG, AUTS2, GPR108, FLOT1, ZDHHC17, GOLT1A,
KIF21B, ATP6V1B2, TPH2, VGLL2, KNDC1, CBLL1, CAV1, CENPC, ABCC9, MRPL16, SYNGR2, POLE4, NLN, FUCA1, PSENEN, CDC14A, TNNI2, GNA15, C1QTNF9B, SNAPC3, RTN3, G0S2, TRPV2, SAT2, VXN,
SLC25A46, HSH2D, KLHL25, TPM2, CASTOR2, NUP54, LRP3, FBXO32, CCDC137, BLCAP, RNF103-CHMP3, DMRT3, UTP11, GCNT4, IDH3A, SYNC, RAPGEF1, PPP1R36, CNBP, PFKM, SCGB1D2, GLRA3, ARRDC4, STEAP1, CEP85,
GPR139, TRA2B, TOMM7, ZSCAN25, FUOM, RPL27, RPL7, PRMT8, TMEM245, AHCYL1, PALS2, SUPT4H1, CCKBR, KANSL3, SYNDIG1, PPP1R10, IQCF5, MYH2, WDR3, SDR42E2, CNTN2, RPL36A, COX7B, S100A10, CXCL1,
TCAF2, UBA3, APOBEC2, URI1, SIX1, OPTC, SLC6A17, TCEA3, GPALPP1, FGB, ESPL1, RPL4, NDUFA8, CLIC1, MYH7, NEK2, TMSB10, HTR1A, DYNLT2B, FLNC, RPS16, VSX2, PSMC1, ICAM3, CHTOP,
PABPC3, SLC44A2, MTFP1, PPP1R3G, MYH6, PLSCR1, NOP14, TRPM6, GRID2IP, ABHD14A-ACY1, RETNLB, FAM186A, KLHL40, FAM168B, KIF1A, MYOM2, CATSPERB, PLEKHH3, TMX2, CKM, USF2, CYBRD1, TTR, NUDT18, TRMO,
NOC3L, LRRTM1, MSN, SCN1A, CRKL, KCNA7, ZNF280A, CPSF6, DUOXA1, PRG2, PRDM14, PTCH2, GPR88, DIS3L, PIP5K1C, CD63, SP140, PCGF2, FBLN5, RPL7L1, ASB2, NUMA1, LRRFIP2, EPC2, LEAP2,
ZNF480, MAP4K4, TDRP, KLHL36, UBQLN4, SYNJ2BP, MYO1H, PNPLA2, INCA1, PYCR2, SURF4, PCDHB6, MYO18B, PIBF1, PTPN22, RPL3, RPS12, LOC107987479, BUD23, HSPB7, SLAIN2, PAGE3, LOXL1, TESC, PPP3R1,
TRIM54, STX7, SRPRA, TXLNB, SMTNL1, ETV7, EOGT, HYPK, ODAD1, RPL18A, NUP133, FAM193A, ATG2A, GPR146, WDR44, XPO4, KCNH5, COQ9, MB, ACOT9, CSRP3, RPS27, STK25, SRPRB, PPCDC,
OR10K2, SPNS2, TUBB4B, FGF7, WRAP73, OR10Q1, NEB, HDGF, NDUFC1, GRIN2D, LRIT3, RPL10A, ENHO, HAS3, APOD, PARP6, TMCC3, PJVK, ABHD17B, PACS2, FERMT3, LARP4B, TGM5, GFPT1, ARAF,
PCDHB1, GLT8D2, HMGB1, ANKS1B, NUDT10, C1QTNF2, LIMD2, CACNA1G, RSPH14, SNCG, LYPLA2, DCUN1D2, ZNF467, USP39, CHD4, ZNF844, SLC27A6, ADPRHL1, SLMAP, LCE5A, MT1A, XKRX, CMTM2, ZSCAN2, RWDD2B,
HSPA1B, TLR9, ZNF280B, SPATA21, WAC, APPL1, NACA, CLDN9, CTNNAL1, EMC4, CLDN6, GRXCR2, MAP3K19, IDI1, INO80, RPS4X, PUS1, MYH15, HBA2, KCTD4, UQCRC1, DACT2, ATP5F1A, DNAI7, SLC39A5,
COMMD7, ALDH2, FGFBP2, NMUR2, SMN2, PCNX1, EDF1, NLRP7, SYNM, UBE2R2, FAM171A2, H1-4, ZNF121, PCSK2, ACSL4, OR10K1, ZKSCAN1, RPUSD4, GARIN6, MAP3K20, TERB2, KXD1, BIRC7, AP2M1, PRKAA2,
RPL32, KASH5, TRIP10, METTL27, ZNF358, COPA, NCMAP, MFF, CLEC14A, PTGIR, NHERF2, ADM2, MEIOB, AHI1, CNTD1, ALDH1A1, NUDT16L1, STT3A, TNNT3, SLC49A3, ZNF254, GPR82, TBX2, PYGM, UBR5,
TMEM35B, PFKFB3, ANKRD2, YBX1, RNASEH2C, ADAMTS10, LTBP4, FKBP1B, FERMT2, VPS13B, ANAPC16, ZNF227, PLPPR5, ERRFI1, IGFL2, SOX3, POPDC3, DNAH10, YTHDF2, CCDC184, CDNF, LCE3E, SDSL, ART4, IGSF22,
PURG, CHRND, RPS23, GRAP, ADI1, AXDND1, PPP1R3A, LGR6, RPS29, OBSCN, STAC3, PLK5, SAP30, NT5DC4, TMEM231, GTF3C5, RPL37, IL36R, BICDL2, NME2, RNF148, THBS4, BGLAP, ARHGAP15, HOXD11,
CLEC4C, FXYD7, FGG, NMNAT2, SRSF6

Gene set: SKELETAL MUSCLE
